microRNA set: phosphatase binding (GO:0019902)
Species: Mus musculus
Database: miEAA, GO Annotations indirect mature

microRNAs (162):
mmu-let-7b-5p mmu-miR-105 mmu-miR-10a-5p mmu-miR-10b-5p mmu-miR-1192 mmu-miR-1194 mmu-miR-124-3p mmu-miR-125a-3p mmu-miR-126a-3p mmu-miR-128-3p mmu-miR-129-1-3p mmu-miR-129-2-3p mmu-miR-129-5p mmu-miR-136-5p mmu-miR-140-3p mmu-miR-140-5p mmu-miR-144-3p mmu-miR-146a-5p mmu-miR-149-5p mmu-miR-150-5p mmu-miR-155-5p mmu-miR-15a-5p mmu-miR-17-5p mmu-miR-181a-5p mmu-miR-1843b-5p
mmu-miR-1894-5p mmu-miR-1896 mmu-miR-18a-5p mmu-miR-18b-5p mmu-miR-1903 mmu-miR-190a-5p mmu-miR-1930-5p mmu-miR-1933-5p mmu-miR-19b-3p mmu-miR-1b-5p mmu-miR-200b-3p mmu-miR-200c-3p mmu-miR-204-5p mmu-miR-210-3p mmu-miR-22-3p mmu-miR-23b-3p mmu-miR-23b-5p mmu-miR-24-3p mmu-miR-26a-5p mmu-miR-27a-3p mmu-miR-27a-5p mmu-miR-27b-3p mmu-miR-290a-5p mmu-miR-291a-3p mmu-miR-291a-5p
mmu-miR-291b-5p mmu-miR-292a-5p mmu-miR-294-3p mmu-miR-295-3p mmu-miR-297a-5p mmu-miR-297b-3p mmu-miR-297b-5p mmu-miR-297c-5p mmu-miR-301b-3p mmu-miR-302a-3p mmu-miR-302b-3p mmu-miR-302d-3p mmu-miR-3057-3p mmu-miR-3059-5p mmu-miR-3060-3p mmu-miR-3064-3p mmu-miR-3064-5p mmu-miR-3065-5p mmu-miR-3072-3p mmu-miR-3073a-5p mmu-miR-3074-2-3p mmu-miR-3082-3p mmu-miR-3085-3p mmu-miR-3087-3p mmu-miR-30a-5p
mmu-miR-30b-5p mmu-miR-30c-5p mmu-miR-30d-5p mmu-miR-30e-5p mmu-miR-3106-5p mmu-miR-3110-5p mmu-miR-324-3p mmu-miR-329-3p mmu-miR-335-3p mmu-miR-340-5p mmu-miR-342-3p mmu-miR-343 mmu-miR-3470b mmu-miR-3471 mmu-miR-3473d mmu-miR-34b-5p mmu-miR-362-3p mmu-miR-362-5p mmu-miR-376c-3p mmu-miR-377-3p mmu-miR-378a-3p mmu-miR-384-3p mmu-miR-384-5p mmu-miR-3970 mmu-miR-425-5p
mmu-miR-429-3p mmu-miR-466a-3p mmu-miR-466d-3p mmu-miR-466d-5p mmu-miR-466e-3p mmu-miR-466f-3p mmu-miR-466h-5p mmu-miR-466i-3p mmu-miR-466i-5p mmu-miR-466j mmu-miR-466k mmu-miR-466l-5p mmu-miR-466m-3p mmu-miR-466m-5p mmu-miR-466n-3p mmu-miR-466n-5p mmu-miR-466o-3p mmu-miR-466q mmu-miR-467b-5p mmu-miR-467e-5p mmu-miR-467f mmu-miR-467g mmu-miR-467h mmu-miR-470-5p mmu-miR-489-3p
mmu-miR-495-3p mmu-miR-497b mmu-miR-499-5p mmu-miR-5101 mmu-miR-5119 mmu-miR-5125 mmu-miR-5127 mmu-miR-5135 mmu-miR-541-5p mmu-miR-546 mmu-miR-653-5p mmu-miR-665-3p mmu-miR-669a-3-3p mmu-miR-669a-3p mmu-miR-669c-3p mmu-miR-669f-3p mmu-miR-669m-3p mmu-miR-669m-5p mmu-miR-669o-3p mmu-miR-674-5p mmu-miR-679-5p mmu-miR-686 mmu-miR-692 mmu-miR-693-5p mmu-miR-696
mmu-miR-702-3p mmu-miR-712-5p mmu-miR-713 mmu-miR-741-3p mmu-miR-742-3p mmu-miR-758-3p mmu-miR-764-3p mmu-miR-7a-5p mmu-miR-7b-5p mmu-miR-875-3p mmu-miR-881-3p mmu-miR-9-5p
